ZNF81 (zinc finger protein 81)
Homo sapiens, ChEA3 tissue library, endocrine glands

Content: genes co-expressed with the factor in samples of this tissue

Co-expressed genes (300):
PLET1, MTND5P2, DCAF1, BTAF1, AL356053.1, DDI2, RAB11FIP1P1, RFX3, USP9X, ZNF638, CEP350, SNTB2, VPS13A, TAS2R30, RABGAP1L, UBR3, WDFY3, RP11-274B21.1, ZNF507, CLOCK, DMXL1, RP11-16E23.4, BIRC6, GPATCH2L, NANOGP5,
ARID2, USP34, KNOP1P2, TNKS, LCLAT1, NIP7P3, PSMD10P1, VPS13B, BNIP3P26, HECTD1, CAMSAP2, FAM217A, SOS2, NCAPGP1, ZFP3, KMT2C, CCDC7, DENND4C, PIK3CA, RP4-682C21.2, ZMYM2, AIMP1P1, BRD10, PTPDC1, SFT2D2,
ERCC6L2, HECTD4, FBXL4, MAB21L2, ZNF772, RP11-51L5.7, SERPIND1, MAP3K2, RANBP2, RIF1, FBXL2, SLC22A23, NIPBL, RPL12P20, USP24, TMEM232, TRPS1, ZXDA, MEIS3P1, RP13-39P12.2, TPM3P1, MPDZ, SHPRH, RP11-1134I14.2, MAP2K4,
SETP10, MED13L, PRPH2, AC012513.4, CAPN7, TNRC6B, KDM5A, CTD-2262B20.1, AK8, ARID4A, MDN1, RPL21P12, FEM1B, FER, LARP4B, TASOR2, SON, RAPGEF6, AC007229.3, PPP1R26P1, KRT18P63, PCM1, ZNF148, ATR, ANGPTL3,
FAR1P1, RP11-241F15.3, TRAPPC10, KMT2E, ROCK2, NEK1, FRYL, NCOR1, CBLN2, AAK1, KRT8P15, PIK3C2A, POM121L14P, REDIC1, RANBP17, VPS13D, ZC3H12C, DIS3, GS1-124K5.9, NEMP2, UBE3A, RPL7P49, VPS13C, DIP2B, AC019097.7,
FNDC3B, OR2A4, KLHL20, PTPN2P1, ZNF484, RALGAPA1, KDM4C, KRT18P62, TRDMT1, PARD3, BMP2KL, RP11-333E13.2, SEL1L, AL138479.3, AREL1, RP1-152L7.8, ZBTB44, ANKRD17, ANKRD27, MTCO3P15, IREB2, ZXDB, CEP128, RP11-332L8.1, TRIM32,
N4BP2, KIAA0825, FHIP2A, SI, TOGARAM1, FAM187B2P, DIDO1, ARID1B, MON2, TRRAP, BPTF, DYRK1A, RP11-756P10.3, RP3-389A20.5, PIK3R4, RAB3GAP2, CHD6, NSD3, GUCA1B, RP11-342L8.2, DDHD1, FOXD4L4, JMJD1C, CTD-2535L24.2, RP11-321E2.2,
TAGLN2P1, DIXDC1, CBX5, METTL24, UTRN, BAZ2B, CDS2, CHD9, WAPL, RP11-441M10.1, GTF2IP9, USP32, BTBD7, ERBIN, HELZ, EED, NNT, AP1G1, RP11-207F8.1, SNX13, TAS1R2, BRWD3, RP1-136J15.5, MTATP6P15, RP11-809H16.3,
RP11-792A8.3, ATP9B, BPIFA3, MYCBP2, TET2, RP11-110J1.2, VCY, VCY1B, AC005154.8, RP11-261C10.8, AGGF1P1, HERC1, OR2AT4, RP11-432B6.3, KRT18P18, RP11-1110J8.1, PPP1R1AP1, SCAF8, RP11-432M8.5, AC109486.1, RASEF, FNDC3A, RALGAPA2, OR2Z1, ATE1,
ZNF236, PPP2R5E, RP11-616K22.1, RP11-1360M22.2, AP000949.1, N4BP2L2, PANK2, KRTAP12-1, ASXL2, APOL4, LPIN2, AC008072.1, HERC2P10, MMP26, ARHGAP21, RP11-1081L13.5, PRAMEF34P, OR51B6, ZSWIM5, SLC9C2, OOSP2, DDHD2, HIPK3, LRP6, ALMS1,
BDP1, RALGAPB, AC012354.8, RP11-74M13.5, EXOC8, RP5-837I24.5, FAT4, WDR7, UPRT, RP11-551G24.3, UGGT2, FBXO42, CDK13, AC021106.1, RP11-588D3.1, RABGAP1, RP11-286H14.4, RHOQP3, GARIN3P1, BLTP1, DYNC1H1, ZNF658B, RP11-98H4.1, XRCC6P3, DENND1B,
LURAP1, AC092066.6, RP11-277E18.2, RIC1, CTD-2319I12.10, AC010646.3, DNAJC13, KB-67B5.12, ARFGEF2, ATP11B, NCKAP1, OR2A7, ZNF407, DYNAP, CEP57, USP53, RP1-317E23.6, ASCC3, DNAAF9, SMCHD1, KANSL1, TRIM60P17, COL25A1, NOPCHAP1, CT45A5
